template for synthesis of G-rich strand of telomere DNA activity
Candida albicans SC5314, Gene Ontology annotations

Provision of the template used by reverse transcriptase to synthesize the G-rich strand of telomeric DNA.

Identifier: GO:0000332
Synonyms: telomerase RNA; telomerase, template
Parent terms: is a DNA template activity; part of telomerase activity
Aspect: molecular function
Evidence codes: IDA direct assay; IMP mutant phenotype

Genes annotated directly (1):
- CR_05370W_A: enables, IDA PMID:17609387; IMP PMID:17609387
